# Bowenoid papulosis

Organism: Homo sapiens
Source: Enrichr library Rare Diseases AutoRIF ARCHS4 Predictions
Set type: genes associated with a disease
Resource: https://amp.pharm.mssm.edu/geneshot/

Genes (200):
ETF1, PPIF, PABPC4, UBE2S, SMARCD2, NCAPG2, APH1A, ARHGAP11A, CEBPB, ZC3H12A, CHERP, SH3BP1, KHSRP, PRPF8, PKMYT1, NUP205, SSRP1, SEPTIN9, KLF16, HNRNPAB, MCM3, SPHK1, ABCC1, SBNO2, TACC3,
ADRM1, TNFSF9, MCM4, MYBL2, CLN6, SLC7A1, INCENP, ATAD3A, DAZAP1, SRSF2, ATXN2L, ICAM1, MTA2, PHF19, EHD1, AMPD3, FOXM1, NFKB2, TK1, HASPIN, DUSP2, NCAPD2, PIK3R5, CH507-9B2.1, PPAN,
IRAK1, LONP1, SQOR, NUP188, ALYREF, SHCBP1, ELL, PTPN1, ELF4, MAN2B1, LMNB2, OGFR, GCN1, HCFC1, SMPD4, FLII, CDCA5, TRAF1, ARPC1B, MCM7, SNRPB, CAD, GRN, EIF5A, PRELID1,
TNIP1, PPP4C, HPS6, POLE, SF3B4, EIF4G1, CTSZ, NSUN2, NUP153, PPRC1, CNOT1, LMNB1, MAZ, NOP2, NINJ1, TFDP1, ZDHHC5, SENP3, SZRD1, SLC15A3, MSC, IER3, TOMM40, CEP55, MCM2,
CCR5, H2AX, TRAPPC10, CD40, DHX37, MYO1G, CDK2, VARS1, THOP1, MYBBP1A, E2F1, PI4K2B, NRROS, RNF19B, NFKBIE, HNRNPUL1, PLAUR, TRIM25, PTBP1, HNRNPF, DDX54, EPOP, USP12, EHD4, KIFC1,
SRRT, MYO9B, AHRR, DOT1L, PES1, TICAM1, TNF, PIM3, IRF5, ZNF598, NOP14, EMILIN2, CCDC71, AP1B1, TRIP10, CLUH, TNFAIP8, RPTOR, PPP6R1, CSK, STAT5A, GPR84, RAB35, POLD1, U2AF2,
PRPF19, LIG1, NFKB1, RCC2, TPX2, SLAMF1, NACC1, LRRC59, SUPT6H, DCAF15, TRIM28, XAB2, ESPL1, RHOG, SART1, CD274, CAPG, NCAPD3, MGAT1, ISY1-RAB43, RFWD3, SOCS1, PKM, NUP210, ADORA2A,
ATAD2, BCL3, CMTR1, BAX, FEN1, POM121, DUSP5, HNRNPL, ABCD1, GATAD2A, TCF19, YBX1, RAVER1, HDAC1, RUNX3, RCC1, PFN1, RELB, UPF1, GRAMD1A, WDR1, PA2G4, EIF3B, SLC43A3, POLG
